activation of adenylate cyclase activity
Homo sapiens, Harmonizome dataset GO Biological Process Annotations 2023

Any process that initiates the activity of the inactive enzyme adenylate cyclase. (Gene Ontology, GO_0007190)

Link: http://amigo.geneontology.org/amigo/term/GO_0007190
Set type: biological process
Association: gene-biological process associations from curated gene annotations
Measurement: association by literature curation

Genes (21):
ACR ADCYAP1 ADORA2B ADORA3 ADRB1 ADRB2 ADRB3 AVPR2 CALCR CRHR1 DRD1 DRD5 EDNRA GIPR GLP1R LHCGR P2RY11 PRSS8 RAF1 SERPINB8 TMIGD3
